Organism: Homo sapiens
Source: MSigDB 2026.2.Hs, GO biological process

Members (14):
OPA1, IL12B, MIR206, EP300, IL12RB1, IL23R, MIR133A1, BRD4, BRD2, FGF2, MIR208A, WNT3A, IL23A, MIR1-1

Gene set: GOBP_POSITIVE_REGULATION_OF_CELL_FATE_COMMITMENT
positive regulation of cell fate commitment
Exact source: GO:0010455
